Disease: Epithelial tumor of ovary
Species: Homo sapiens
Database: DisGeNET, all sources
UMLS: C0341823
Class: Neoplastic Process

Score 0.3 or more (1):
PIK3CA

Score below 0.1, mostly text-mined (5):
- IL17A (interleukin 17A)
- PHB1 (prohibitin 1)
- TP53 (tumor protein p53)
- PPP1R13L (protein phosphatase 1 regulatory subunit 13 like)
- IL17D (interleukin 17D)
